# regulation of cell-substrate junction organization

Organism: Bos taurus
Source: Gene Ontology annotations
Aspect: biological process
Evidence codes: IEA electronic annotation

Any process that modulates the frequency, rate or extent of cell-substrate junction organization.

Genes annotated directly (1):
- LAMTOR2 (late endosomal/lysosomal adaptor, MAPK and MTOR activator 2): involved in, IEA

Further genes annotated to more specific terms (39):
RNF7 WNT4 VEGFA RHOU ACTG1 PEAK1 ACVRL1 MYOC APOD MAPRE2 KDR LDB1 ROCK1 RHOD GPM6B SFRP1 PAK4 HRG ITGB1BP1 PHLDB2 DUSP3 THY1 MACF1 RAC1 ANKRD28
EPHA3 DLC1 ARF6 PTPRJ PPM1F COL16A1 S100A10 GREM1 DMTN OSBPL3 ABL1 TEK EFNA5 NRP1

Identifier: GO:0150116
Parent terms: is a regulation of cellular component organization
Regulates: regulates cell-substrate junction organization
Child terms with annotated genes: regulation of cell-substrate junction assembly (35); regulation of focal adhesion disassembly (4); positive regulation of cell-substrate junction organization (22); negative regulation of cell-substrate junction organization (7)
